Vitamin B6 Metabolism
Rattus norvegicus, PathWhiz, Enrichment Map gene sets

Identifier: PW000053
Note: members projected from human orthologs

Genes (2):
- Alpl (alkaline phosphatase, biomineralization associated)
- Aox1 (aldehyde oxidase 1)
